S100 protein binding
Drosophila melanogaster, Gene Ontology annotations

Binding to a S100 protein. S100 is a small calcium and zinc binding protein produced in astrocytes that is implicated in Alzheimer's disease, Down Syndrome and ALS.

Identifier: GO:0044548
Synonyms: S100 binding
Parent terms: is a protein binding
Aspect: molecular function
Evidence codes: IEA electronic annotation

Genes annotated directly (1):
- CG3226 (uncharacterized protein): enables, IEA
